GO term: defense response to virus
Species: Drosophila melanogaster
Database: Gene Ontology annotations
Description: Reactions triggered in response to the presence of a virus that act to protect the cell or organism.
Identifier: GO:0051607
Synonyms: antiviral response; defence response to virus; defense response to viruses
Parent terms: is a defense response; is a response to virus
Child terms with annotated genes: RNAi-mediated antiviral immune response (5); antiviral innate immune response (5)
Aspect: biological process
Evidence codes: IBA biological aspect of ancestor; IDA direct assay; IEP expression pattern; IGI genetic interaction; IMP mutant phenotype

Genes annotated directly (47):
- AGO2 (Argonaute 2): involved in, IMP PMID:16556799; IMP PMID:20978209; IMP PMID:21957285; IMP PMID:25770426; 1 more
- Atg18a (Autophagy-related 18a): involved in, IMP PMID:24374193
- B52 (B52): involved in, IMP PMID:25197089
- CecA1 (Cecropin A1): involved in, IGI with CecA1, CecA2, CecB, CecC PMID:34791204
- CecA2 (Cecropin A2): involved in, IGI with CecA1, CecA2, CecB, CecC PMID:34791204
- CecB (Cecropin B): involved in, IGI with CecA1, CecA2, CecC PMID:34791204
- CecC (Cecropin C): involved in, IGI with CecA1, CecA2, CecB PMID:34791204
- CG12780 (uncharacterized protein): involved in, IEP PMID:16086017
- CG9008 (uncharacterized protein): involved in, IMP PMID:25197089
- cGlr1 (cGAS-like receptor 1): involved in, IMP PMID:34261127; IMP PMID:34261128
- cGlr2 (cGAS-like receptor 2): involved in, IMP PMID:34261128
- cnk (connector enhancer of ksr): involved in, IMP PMID:23980175
- Dcr-2 (Dicer-2): involved in, IMP PMID:16554838; IMP PMID:16556799; IMP PMID:20978209; IMP PMID:21957285; 2 more
- Ddx56 (DEAD-box helicase 56): involved in, IDA PMID:33109765; IBA
- Diedel (diedel): involved in, IMP PMID:26739560
- DIP1 (DISCO Interacting Protein 1): involved in, IMP PMID:25770426
- Dis3 (Dis3): involved in, IMP PMID:27474443
- Dsor1 (Downstream of raf1): involved in, IMP PMID:23980175
- FoxK (Forkhead box K): involved in, IMP PMID:25852164
- hop (hopscotch): involved in, IMP PMID:16086017; IMP PMID:23255357
- IKKbeta (I-kappaB kinase beta): involved in, IMP PMID:19829691; IMP PMID:30119996
- key (kenny): involved in, IMP PMID:19829691
- ksr (kinase suppressor of ras): involved in, IMP PMID:23980175
- Listericin (listericin): involved in, IEP PMID:16086017
- Mtr4 (Mtr4 helicase): involved in, IMP PMID:27474443
- Nazo (nazo): involved in, IMP PMID:30119996
- PGRP-LC (Peptidoglycan recognition protein LC): involved in, IMP PMID:19829691; IMP PMID:29934091
- PGRP-LE (Peptidoglycan recognition protein LE): involved in, IMP PMID:29934091
- r2d2 (r2d2): involved in, IMP PMID:16556799; IMP PMID:20978209; IMP PMID:21957285
- Ras85D (Ras oncogene at 85D): involved in, IMP PMID:23980175
- Rassf (Ras association family member): involved in, IMP PMID:35905720
- Rel (Relish): involved in, IMP PMID:19829691; IMP PMID:29934091; IMP PMID:30119996; IMP PMID:34261127; 1 more
- rl (rolled): involved in, IMP PMID:23980175
- Rrp4 (Rrp4): involved in, IMP PMID:27474443
- Rrp6 (Rrp6): involved in, IMP PMID:27474443
- Sarm (Sterile alpha and Armadillo motif): involved in, IMP PMID:27960110
- Ski6 (Ski6): involved in, IMP PMID:27474443
- Sos (Son of sevenless): involved in, IMP PMID:23980175
- Srg1 (Sting-regulated gene 1): involved in, IEP PMID:33262294
- Srg2 (Sting-regulated gene 2): involved in, IEP PMID:33262294
- Srg3 (Sting-regulated gene 3): involved in, IEP PMID:33262294
- Sting (sting): involved in, IMP PMID:29934091; IMP PMID:30119996; IDA PMID:33262294; IDA PMID:34261127; 2 more
- Tak1 (TGF-beta activated kinase 1): involved in, IMP PMID:19829691; IMP PMID:35905720
- Toll-7 (Toll-7): involved in, IMP PMID:22464169
- Vago (vago): involved in, IEP PMID:16086017; IMP PMID:18953338
- vir-1 (virus-induced RNA 1): involved in, IEP PMID:16086017
- Zcchc7 (Zinc finger CCHC-type containing 7): involved in, IMP PMID:27474443

Further genes annotated to more specific terms (5):
- IKKepsilon (I-kappaB kinase epsilon)
- CRIF (CR6-interacting factor)
- Stat92E (Signal-transducer and activator of transcription protein at 92E)
- Taf11 (TBP-associated factor 11)
- Cdk12 (Cyclin-dependent kinase 12)
